# cerebellar hypoplasia

Organism: Xenopus laevis
Source: Alliance of Genome Resources disease annotations
Evidence codes: IEA electronic annotation

A cerebellar disease that is characterized by a cerebellum that is smaller than usual or not completely developed.

Associated genes (4):
- exoc2.L (exocyst complex component 2 L homeolog): implicated via orthology, IEA based on EXOC2 (Hsa)
- ints8.S (integrator complex subunit 8 S homeolog): implicated via orthology, IEA based on INTS8 (Hsa)
- pi4ka.L (phosphatidylinositol 4-kinase, catalytic, alpha L homeolog): implicated via orthology, IEA based on PI4KA (Hsa)
- pi4ka.S (phosphatidylinositol 4-kinase, catalytic, alpha S homeolog): implicated via orthology, IEA based on PI4KA (Hsa)

Further genes annotated to more specific terms (3):
cdk5.L, oxr1.L, oxr1.S

Identifier: DOID:0070338
Synonyms: congenital cerebellar hypoplasia
Parent terms: is a cerebellar disease; is a Nervous System Malformations; is a Developmental Disabilities
Child terms with annotated genes: cerebellar hyplasia/atrophy, epilepsy, and global developmental delay (2); lissencephaly 7 with cerebellar hypoplasia (1)
